Phenotype: abnormal intestinal rotation
Species: Mus musculus
Database: Mouse Genome Informatics, Mammalian Phenotype annotations of single-gene genotypes
Description: any anomaly in the normal turning and fixation of the intestine during development potentially resulting in twisting of the intestine
Identifier: MP:0014279
Synonyms: intestinal malrotation
Parent terms: is a abnormal intestine placement

Genes whose perturbation gives this phenotype (1):
- Clmp (CXADR-like membrane protein): Clmp<tm1.1Fgr>/Clmp<tm1.1Fgr> PMID:29361518
